# N-retinylidene-phosphatidylethanolamine flippase activity

Organism: Sus scrofa
Source: Gene Ontology annotations
Aspect: molecular function
Evidence codes: IEA electronic annotation

Catalysis of the movement of N-retinylidene-N-retinylphosphatidylethanolamine from the exoplasmic to the cytosolic leaflet of a membrane, using energy from the hydrolysis of ATP.

Genes annotated directly (1):
- ABCA4 (ATP binding cassette subfamily A member 4): enables, IEA

Identifier: GO:0140347
Synonyms: N-retinylidene-phosphatidylethanolamine flippase activity (exoplasmic to cytosolic leaflet)
Parent terms: is a flippase activity
